cardiac muscle cell myoblast differentiation (GO:0060379)
Mus musculus, miEAA, GO Annotations indirect mature

microRNAs (20):
mmu-miR-34a-3p, mmu-miR-686, mmu-miR-223-3p, mmu-miR-150-5p, mmu-miR-133a-5p, mmu-miR-125b-1-3p, mmu-miR-124-3p, mmu-miR-133a-3p, mmu-miR-146b-5p, mmu-miR-139-5p, mmu-miR-34a-5p, mmu-miR-146a-3p, mmu-miR-466l-3p, mmu-miR-20a-5p, mmu-miR-362-5p, mmu-miR-380-3p, mmu-miR-34c-5p, mmu-miR-1a-3p, mmu-miR-26a-5p, mmu-miR-146a-5p
